Organism: Mus musculus
Source: miEAA, TransmiR Transcription factors precursor

microRNAs (1):
mmu-mir-101c

microRNA set: Tnni2
